# parental alcoholism

Organism: Homo sapiens
Source: DisGeNET, all sources
Class: Mental or Behavioral Dysfunction

Score below 0.1, mostly text-mined (6):
CAST, DNASE1L3, GABBR1, THAS, SPACA9, SPG21

UMLS: C0683362
